Organism: Homo sapiens
Source: CellMarker 2.0
Tissue: Liver
Condition: Hepatocellular Carcinoma

Marker genes (6):
- IGH1: experiment (PMID 32269054)
- MS4A1 (membrane spanning 4-domains A1): experiment (PMID 32269054)
- CD79B (CD79b molecule): experiment (PMID 32269054)
- BANK1 (B cell scaffold protein with ankyrin repeats 1): experiment (PMID 32269054)
- CD79A (CD79a molecule): experiment (PMID 32269054)
- IGHD (immunoglobulin heavy constant delta): experiment (PMID 32269054)

Cell type: B cell, Liver, Hepatocellular Carcinoma
Cell Ontology: CL:0000236
Papers: Early Hepatic Lesions Display Immature Tertiary Lymphoid Structures and Show Elevated Expression of Immune Inhibitory and Immunosuppressive Molecules. Clinical cancer research : an official journal of the American Association for 2020 (PMID 32269054)
